Organism: Homo sapiens
Source: Enrichr library COMPARTMENTS Curated 2025
Set type: proteins located in a subcellular compartment
Resource: https://compartments.jensenlab.org/Search

Genes (156):
AMPH, ANXA13, APBA1, ATP2B1, ATP6V1G1, ATP6V1G2, ATP6V1G3, BDNF, BIN1, BORCS5, BRSK1, BSN, CLCN3, CLCN4, CLCN5, CLN3, CLTA, CLTB, COPS4, COPS5, DMXL2, DOC2A, DTNBP1, DYSF, FER1L5,
GABRA2, GIPC1, GPRIN1, HCRT, ICA1, IGF1, KIF1B, KIRREL3, LGI3, LLGL1, MCTP1, MCTP2, MMP12, MT3, MTMR2, MYOF, NGF, NKD2, NTF3, NTF4, OTOF, PICALM, PICK1, PPT1, PRRT2,
PTPRN2, PTPRS, RAB10, RAB12, RAB13, RAB26, RAB27A, RAB27B, RAB3A, RAB3B, RAB3C, RAB3D, RAB3IL1, RAB3IP, RAB40A, RAB40AL, RAB40B, RAB40C, RAB43, RAB5A, RAB6A, RAB8A, RAB8B, RNF112, RPH3A,
SEMA4C, SEPTIN1, SEPTIN2, SEPTIN4, SEPTIN5, SLC17A6, SLC17A7, SLC17A8, SLC18A1, SLC18A2, SLC18B1, SLC30A3, SLC32A1, SLC35D3, SLC35F1, SLC35G2, SLC4A8, SLC5A7, SLC6A17, SNAP91, SNAPIN, SNCAIP, STON1, STON2, STX10,
STX11, STX12, STX19, STX1A, STX2, STX3, STX6, STX7, SV2A, SV2B, SV2C, SVOP, SYN1, SYN2, SYN3, SYNDIG1, SYNGR1, SYNGR2, SYNGR3, SYNGR4, SYNPR, SYP, SYPL1, SYPL2, SYT1,
SYT10, SYT12, SYT13, SYT15, SYT17, SYT2, SYT3, SYT4, SYT5, SYT6, SYT7, SYT8, SYT9, SYTL1, SYTL2, SYTL3, SYTL4, SYTL5, TMEM163, TMEM230, TOR1A, TPRG1L, TRAPPC4, UNC13A, UNC13B,
UNC13C, UNC13D, VAMP1, VAMP2, VTI1A, VTI1B

Set: EXOCYTIC VESICLE
